# OSR2 (odd-skipped related transciption factor 2)

Organism: Homo sapiens
Source: ChEA3, GTEx co-expression library
Content: the 300 genes whose expression follows the factor's most closely across GTEx samples

Co-expressed genes (300):
DIO3OS, HOXD3, ESR1, HOXD9, TMEM200B, ZNF516, HOXD10, HOXD4, BNC2, SYTL4, FRMD6-AS2, ISLR, IGFBP5, RSPO1, VPS13B, EMX2, HOXA11, TCF23, WT1, PTK7, NFATC4, AR, HOXD11, SRRM1, SULF2,
RAI2, PGR, ADAM33, RAB3IL1, WT1-AS, SERPINF1, LINC00908, TCEAL4, SOX13, ARNT, SIN3B, CALHM2, ADGRA2, LRRN4CL, SNCAIP, NR2F2, TTLL3, TULP3, PODN, MXRA8, TIMP2, HOXD8, DVL2, ALDH1A2, EDNRA,
IL17RD, TSHZ3, SMO, TTC28, COL16A1, NPHP3, DENND2B, EVC2, SH3PXD2B, FOXL2NB, TGFBR3, COL6A1, GLI2, PROK1, GLI3, LAPTM4A, CDAN1, NXNL2, SMARCE1, PHF3, SETMAR, RERG, MSH6, STK3, PCOLCE-AS1,
LTBP4, RIPOR3, RYK, NR2F2-AS1, MATN2, PRPS2, SUPT20HL2, PDGFRB, TBC1D2B, ZNF662, RAP2C, UBE2Q2P1, GSTM2, MFAP2, CD99, SF3A2, TSHZ2, SCAF8, LINC01391, EPHB4, PBX1, CPSF6, IFT52, UNK, SCML1,
TCEAL1, DCAF16, ADAMTS9-AS2, SENP7, PRLR, KCNQ1OT1, GASK1A, CD81, NUMA1, CREBBP, PLEKHH2, MAF, BNC2-AS1, CPXM1, EMX2OS, MED12, SORBS3, EEF1A1, SUN1, HAUS5, C1S, COL5A1, HOXA10, RPL3, CNTLN,
EFS, FOXL2, VGLL4, COL6A2, ZFP36L1, HNRNPA1, FKBP7, SMAD5, LINC02310, ZNF559, LDB1, GAS1, SPART-AS1, HGSNAT, U2SURP, PIAS3, RPL5, NBL1, MAP4K5, RBM5, MDK, ADCY3, MFAP5, RPL10, WNT2B,
ZNF300, ZNF783, ZDHHC1, GATA2, ZNF333, WDR75, POGLUT3, PWWP3B, SLC37A3, ZNF496, SNED1, CMTM3, GREB1, ADAMTS5, DUBR, RPL10A, SFT2D2, SP5, PTGER3, SNHG32, SLC25A17, TAB3, MCC, STRA6, ADAMTS19,
RPS8, ZNF665, SIN3A, TSPAN4, KIAA1328, BCLAF1, SUPT20HL1, AMMECR1L, DCN, RPS11, FRMD7, GOLGA6L4, NOP53, ZNF500, RPS20, TMEM200A, PAWR, SNTB2, SENP6, OLFML3, RPL13, SLC7A8, CLSTN2, PRDM5, REM1,
STARD9, PDCD6IP, RPL7, RPS4X, DIO3, CTSK, CTTN, EP400, MACC1-AS1, WDR27, TMEM18, CDK13, RPL35A, TUSC2, CEP95, DDAH2, RPS6, DYNC2H1, PDGFRA, KDM6A, CRTAP, FBXO17, FBXL7, MAMLD1, CHST14,
RPS3A, SNX21, RPL30, DCHS1, VAT1, GPR161, SERTM2, MAP3K4, ASAP3, DENND4C, RBMX, GK5, RAB34, MASP1, ANAPC4, TSKU, RPL23, MIEN1, CDKL1, DZIP1L, PPT2, RPL13A, XAB2, TAF1C, MAMDC2,
MOV10, MED13L, ZNF280D, CIZ1, OLFML1, DCAF12L2, FOXO1, LIG4, TNS2, TXNL4A, RPL22, EBF1, WDR81, TMEM98, NUP160, CNTROB, MMP14, TRIM4, SH3PXD2A, SMG6, EXOSC10, ANGPTL5, TEX15, ZBED5, PRRX1,
GSTM5, WDR35, SFRP1, THBS3, CPZ, SP3, SMC5, HNRNPA0, LRRC41, NACC1, DNAJC5, RNASE4, KCNG1, TRIP6, ZFTA, CCDC14, ARV1, DENND6A, RPS3, NIPBL, ANGPT4, FBL, SPEF2, CTDSPL2, TMEM109
